Organism: Homo sapiens
Source: Harmonizome dataset GeneSigDB Published Gene Signatures
Set type: PubMedID
Association: gene-PubMedID associations by PubMedID of publication reporting gene signature
Measurement: association by data aggregation

Genes (140):
- ABCA1 (ATP binding cassette subfamily A member 1)
- ACOT7 (acyl-CoA thioesterase 7)
- ADAM19 (ADAM metallopeptidase domain 19)
- ANKRD16 (ankyrin repeat domain 16)
- APLP1 (amyloid beta precursor like protein 1)
- ARMCX1 (armadillo repeat containing X-linked 1)
- ASS1 (argininosuccinate synthase 1)
- ATP6V1B2 (ATPase H+ transporting V1 subunit B2)
- AXIN1 (axin 1)
- BAMBI (BMP and activin membrane bound inhibitor)
- BBLN (bublin coiled coil protein)
- BMP2 (bone morphogenetic protein 2)
- C1QL1 (complement C1q like 1)
- C1QTNF1 (C1q and TNF related 1)
- C3 (complement C3)
- CACHD1 (cache domain containing 1)
- CDC42EP3 (CDC42 effector protein 3)
- CDC50A (cell division cycle 50 P4-ATPase accessory subunit A)
- CDCA7L (cell division cycle associated 7 like)
- CHPT1 (choline phosphotransferase 1)
- COXFA4L3 (cytochrome c oxidase associated subunit FA4L3)
- CSRP2 (cysteine and glycine rich protein 2)
- CTSO (cathepsin O)
- CYB5A (cytochrome b5 type A)
- CYB5R2 (cytochrome b5 reductase 2)
- CYFIP2 (cytoplasmic FMR1 interacting protein 2)
- CYLD (CYLD lysine 63 deubiquitinase)
- CYYR1 (cysteine and tyrosine rich 1)
- DACH2 (dachshund family transcription factor 2)
- DEAF1 (DEAF1 transcription factor)
- DEPP1 (DEPP autophagy regulator 1)
- DRAM1 (DNA damage regulated autophagy modulator 1)
- EHF (ETS homologous factor)
- ENTPD3 (ectonucleoside triphosphate diphosphohydrolase 3)
- ETHE1 (ETHE1 persulfide dioxygenase)
- EVA1A (eva-1 homolog A, regulator of programmed cell death)
- FAM199X (family with sequence similarity 199, X-linked)
- FKBP1A (FKBP prolyl isomerase 1A)
- FKBP1B (FKBP prolyl isomerase 1B)
- FYB1 (FYN binding protein 1)
- G0S2 (G0/G1 switch 2)
- GAMT (guanidinoacetate N-methyltransferase)
- GBP1 (guanylate binding protein 1)
- GPX3 (glutathione peroxidase 3)
- GSK3B (glycogen synthase kinase 3 beta)
- H2BC5 (H2B clustered histone 5)
- HADH (hydroxyacyl-CoA dehydrogenase)
- HERC6 (HECT and RLD domain containing E3 ubiquitin protein ligase family member 6)
- HOMER2 (homer scaffold protein 2)
- HYKK (hydroxylysine kinase)
- IFI44 (interferon induced protein 44)
- IFNGR1 (interferon gamma receptor 1)
- IGF2BP3 (insulin like growth factor 2 mRNA binding protein 3)
- IGFBP4 (insulin like growth factor binding protein 4)
- IL13RA2 (interleukin 13 receptor subunit alpha 2)
- ITGB5 (integrin subunit beta 5)
- JARID2 (jumonji and AT-rich interaction domain containing 2)
- KYNU (kynureninase)
- LCN2 (lipocalin 2)
- LYLDT1 (lysosomal-lipid droplet tether 1)
- LYN (LYN proto-oncogene, Src family tyrosine kinase)
- MALL (mal, T cell differentiation protein like)
- MAP3K5 (mitogen-activated protein kinase kinase kinase 5)
- MELTF (melanotransferrin)
- MFAP2 (microfibril associated protein 2)
- MMD (monocyte to macrophage differentiation associated)
- MMP1 (matrix metallopeptidase 1)
- MMP9 (matrix metallopeptidase 9)
- MST1R (macrophage stimulating 1 receptor)
- MTMR1 (myotubularin related protein 1)
- MYD88 (MYD88 innate immune signal transduction adaptor)
- NET1 (neuroepithelial cell transforming 1)
- NFIL3 (nuclear factor, interleukin 3 regulated)
- NINJ1 (ninjurin 1)
- NMT2 (N-myristoyltransferase 2)
- NUDT1 (nudix hydrolase 1)
- NUP107 (nucleoporin 107)
- OSTF1 (osteoclast stimulating factor 1)
- PDZK1IP1 (PDZK1 interacting protein 1)
- PGF (placental growth factor)
- PHF11 (PHD finger protein 11)
- PI3 (peptidase inhibitor 3)
- PLAT (plasminogen activator, tissue type)
- PLCG2 (phospholipase C gamma 2)
- PLEKHF1 (pleckstrin homology and FYVE domain containing 1)
- PMAIP1 (phorbol-12-myristate-13-acetate-induced protein 1)
- PNMA8A (PNMA family member 8A)
- PPM1D (protein phosphatase, Mg2+/Mn2+ dependent 1D)
- PPP6C (protein phosphatase 6 catalytic subunit)
- PRKD1 (protein kinase D1)
- RAD51C (RAD51 paralog C)
- RAPH1 (Ras association (RalGDS/AF-6) and pleckstrin homology domains 1)
- RBM24 (RNA binding motif protein 24)
- RHBDL2 (rhomboid like 2)
- RHOBTB2 (Rho related BTB domain containing 2)
- RPAP1 (RNA polymerase II associated protein 1)
- SAA4 (serum amyloid A4, constitutive)
- SAMD9L (sterile alpha motif domain containing 9 like)
- SDR16C5 (short chain dehydrogenase/reductase family 16C member 5)
- SERPINA3 (serpin family A member 3)
- SH3YL1 (SH3 and SYLF domain containing 1)
- SHROOM3 (shroom family member 3)
- SLC16A4 (solute carrier family 16 member 4)
- SLC22A5 (solute carrier family 22 member 5)
- SLC2A4RG (SLC2A4 regulator)
- SOD2 (superoxide dismutase 2)
- SPMIP8 (sperm microtubule inner protein 8)
- SRGAP3 (SLIT-ROBO Rho GTPase activating protein 3)
- SUPT20H (SPT20 homolog, SAGA complex component)
- TAGLN (transgelin)
- TCEA2 (transcription elongation factor A2)
- THBD (thrombomodulin)
- TMEM242 (transmembrane protein 242)
- TMEM255A (transmembrane protein 255A)
- TMEM42 (transmembrane protein 42)
- TNFSF10 (TNF superfamily member 10)
- TOR1AIP1 (torsin 1A interacting protein 1)
- TPD52 (tumor protein D52)
- TRIM22 (tripartite motif containing 22)
- TRPM2 (transient receptor potential cation channel subfamily M member 2)
- TUSC1 (tumor suppressor candidate 1)
- TYSND1 (trypsin like peroxisomal matrix peptidase 1)
- UCKL1 (uridine-cytidine kinase 1 like 1)
- UGT1A1 (UDP glucuronosyltransferase family 1 member A1)
- UGT1A10 (UDP glucuronosyltransferase family 1 member A10)
- UGT1A3 (UDP glucuronosyltransferase family 1 member A3)
- UGT1A4 (UDP glucuronosyltransferase family 1 member A4)
- UGT1A5 (UDP glucuronosyltransferase family 1 member A5)
- UGT1A6 (UDP glucuronosyltransferase family 1 member A6)
- UGT1A7 (UDP glucuronosyltransferase family 1 member A7)
- UGT1A8 (UDP glucuronosyltransferase family 1 member A8)
- UGT1A9 (UDP glucuronosyltransferase family 1 member A9)
- UPK1B (uroplakin 1B)
- WFDC2 (WAP four-disulfide core domain 2)
- XDH (xanthine dehydrogenase)
- YIPF6 (Yip1 domain family member 6)
- YTHDF1 (YTH N6-methyladenosine RNA binding protein F1)
- ZBTB20 (zinc finger and BTB domain containing 20)
- ZGPAT (zinc finger CCCH-type and G-patch domain containing)
- ZNF667 (zinc finger protein 667)

Gene set: 17638893-SuppTable1
Study: PMID:17638893
Link: http://genesigdb.org/genesigdb/signaturedetail.jsp?signatureId=17638893-SuppTable1
